# titin-telethonin complex

Organism: Macaca mulatta
Source: Gene Ontology annotations
Aspect: cellular component
Evidence codes: IEA electronic annotation

A protein complex formed between the N-terminus of the giant sarcomeric filament protein titin and the Z-disk ligand, telethonin. The complex is part of the Z-disk of the skeletal and cardiac sarcomere. Telethonin binding to titin might be essential for the initial assembly, stabilization and functional integrity of the titin filament, and hence important for muscle contraction relaxation in mature myofibrils.

Genes annotated directly (1):
- TTN (titin): part of, IEA

Identifier: GO:1990733
Parent terms: is a protein-containing complex; part of Z disc
